regulation of heart rate
Rattus norvegicus, Gene Ontology annotations

Any process that modulates the frequency or rate of heart contraction.

Identifier: GO:0002027
Synonyms: cardiac chronotropy; regulation of heart contraction rate; regulation of rate of heart contraction
Parent terms: is a regulation of heart contraction; is a regulation of biological quality
Child terms with annotated genes: regulation of heart rate by chemical signal (6); negative regulation of heart rate (15); positive regulation of heart rate (32); regulation of heart rate by cardiac conduction (39)
Aspect: biological process
Evidence codes: IBA biological aspect of ancestor; IDA direct assay; IEA electronic annotation; IMP mutant phenotype; ISO sequence orthology; ISS sequence or structural similarity

Genes annotated directly (14):
- Agt (angiotensinogen): involved in, IDA PMID:11897768
- Hcn4 (hyperpolarization activated cyclic nucleotide-gated potassium channel 4): involved in, ISS; ISO
- Mc3r (melanocortin 3 receptor): involved in, IMP PMID:21091037
- Mdm2 (MDM2 proto-oncogene): acts upstream of or within, ISO | involved in, IEA
- Mdm4 (MDM4 regulator of p53): acts upstream of or within, ISO | involved in, IEA
- Mir328 (microRNA 328): involved in, IDA PMID:21098446
- Myh6 (myosin heavy chain 6): acts upstream of or within, ISO | involved in, ISO
- Oxt (oxytocin/neurophysin I prepropeptide): involved in, IDA PMID:3668162
- Pmch (pro-melanin-concentrating hormone): involved in, IDA PMID:17045349
- Popdc2 (popeye domain cAMP effector 2): acts upstream of or within, ISO | involved in, ISO
- Scn10a (sodium voltage-gated channel alpha subunit 10): involved in, IBA; IEA; ISO
- Scn5a (sodium voltage-gated channel alpha subunit 5): involved in, ISS; IBA; IEA; ISO
- Shox2 (SHOX homeobox 2): acts upstream of, ISO
- Tnni3k (TNNI3 interacting kinase): involved in, ISS; IEA; ISO

Genes annotated directly: acts upstream of or within, ISO (11):
Cacna1e, Cacna1g, Calca, Drd2, Epas1, Fkbp1b, Irx5, Kcnj8, Mybpc3, Popdc1, Sema3a

Genes annotated directly: involved in, IEA; ISO (10):
- Ank2 (ankyrin 2)
- Calm1 (calmodulin 1)
- Calm2 (calmodulin 2)
- Calm3 (calmodulin 3)
- Cav3 (caveolin 3)
- Dmd (dystrophin)
- Ednrb (endothelin receptor type B)
- Ryr2 (ryanodine receptor 2)
- Snta1 (syntrophin, alpha 1)
- Tmem161b (transmembrane protein 161B)

Genes annotated directly: involved in, ISO (9):
Myh7, Slc8a1, Casq2, Slc1a1, Kcnq1, Ednra, Gpd1l, Pde4d, Hrc

Shown not to apply (1):
- Trpv4 (transient receptor potential cation channel, subfamily V, member 4): involved in, IMP PMID:23136043

Further genes annotated to more specific terms (74):
Cartpt, Src, Kcne4, Sptbn4, Adm, Adra1a, Cacnb2, Srebf1, Dsc2, Sri, Ace, Ctnna3, Trpv1, Crhr2, Cacna1d, Kcnh6, Sirt1, Rbfox2, Kcna5, Tac1, Kcnj5, Trpm4, Hey2, Adm2, Ada,
Pln, Scn3b, Rnls, Nppa, Scn4b, Nos1ap, Adrb1, Gch1, Agtr2, Cav1, Tacr3, Edn3, Uts2, Dsg2, Kcne3, Ffar3, Ptpn1, Adra1b, Bin1, Kcnh2, Isl1, Kcne5, Kcnj2, Edn1, Tpm1,
Cacna1c, Npff, Nmu, Rrad, Chrm3, Kcnd3, Gjd3, Kcne2, Scn2b, Kcne1, Chrna7, Scn1b, Akap9, Cacna2d1, Dsp, Tnf, Pkp2, Gja5, Pik3r1, Avpr1a, Rgs4, Jup, Edn2, Atp5pf
